Set: proton-transporting atpase activity, rotational mechanism
Species: Homo sapiens
Database: Harmonizome dataset GO Molecular Function Annotations 2015
Description: Catalysis of the transfer of protons from one side of a membrane to the other according to the reaction: ATP + H2O + H+(in) = ADP + phosphate + H+(out), by a rotational mechanism. (Gene Ontology, GO_0046961)
Link: http://amigo.geneontology.org/amigo/term/GO:0046961
Set type: molecular function

Genes (21):
- ATP5F1E (ATP synthase F1 subunit epsilon)
- ATP6V0A4 (ATPase H+ transporting V0 subunit a4)
- ATP5F1A (ATP synthase F1 subunit alpha)
- TCIRG1 (T cell immune regulator 1, ATPase H+ transporting V0 subunit a3)
- ATP6V1F (ATPase H+ transporting V1 subunit F)
- ATP5F1B (ATP synthase F1 subunit beta)
- ATP6V1B2 (ATPase H+ transporting V1 subunit B2)
- ATP6V0E1 (ATPase H+ transporting V0 subunit e1)
- ATP6V0A2 (ATPase H+ transporting V0 subunit a2)
- ATP6V1C1 (ATPase H+ transporting V1 subunit C1)
- ATP6V1E2 (ATPase H+ transporting V1 subunit E2)
- ATP6AP1 (ATPase H+ transporting accessory protein 1)
- ATP6V1E1 (ATPase H+ transporting V1 subunit E1)
- ATP5F1D (ATP synthase F1 subunit delta)
- ATP5F1C (ATP synthase F1 subunit gamma)
- ATP6V1H (ATPase H+ transporting V1 subunit H)
- ATP6V0A1 (ATPase H+ transporting V0 subunit a1)
- ATP6AP1L (ATPase H+ transporting accessory protein 1 like (pseudogene))
- ATP6V0E2 (ATPase H+ transporting V0 subunit e2)
- ATP6V0C (ATPase H+ transporting V0 subunit c)
- ATP6V1A (ATPase H+ transporting V1 subunit A)
